Organism: Caenorhabditis elegans
Source: WormCat

Genes (66):
srd-1 srd-10 srd-11 srd-12 srd-13 srd-15 srd-16 srd-17 srd-18 srd-19 srd-2 srd-20 srd-21 srd-23 srd-25 srd-26 srd-27 srd-28 srd-29 srd-3 srd-30 srd-31 srd-32 srd-33 srd-34
srd-35 srd-36 srd-38 srd-39 srd-4 srd-40 srd-41 srd-42 srd-43 srd-44 srd-45 srd-46 srd-47 srd-48 srd-49 srd-5 srd-50 srd-51 srd-53 srd-55 srd-56 srd-58 srd-59 srd-60 srd-61
srd-63 srd-64 srd-65 srd-66 srd-67 srd-68 srd-69 srd-7 srd-70 srd-71 srd-72 srd-73 srd-74 srd-75 srd-8 srd-9

Category: Transmembrane protein: seven transmembrane receptor: srd
